# neuromuscular process controlling posture

Organism: Drosophila melanogaster
Source: Gene Ontology annotations
Aspect: biological process
Evidence codes: IMP mutant phenotype

Any process in which an organism voluntarily modulates its posture, the alignment of its anatomical parts.

Genes annotated directly (5):
- BaraA1 (Baramicin A1): involved in, IMP (occurs in male organism; occurs in imaginal disc-derived wing) PMID:34432851
- Trpgamma (Transient receptor potential cation channel gamma): involved in, IMP PMID:26028119
- Calx (Na/Ca-exchange protein): involved in, IMP PMID:26028119
- iav (inactive): involved in, IMP PMID:26028119
- nan (nanchung): involved in, IMP PMID:26028119

Further genes annotated to more specific terms (6):
Zmynd10 ppk26 Cirl ppk stum Tmc

Identifier: GO:0050884
Synonyms: regulation of posture
Parent terms: is a neuromuscular process
Child terms with annotated genes: proprioception (6)
